γ δ T cell, Spleen
Homo sapiens, CellMarker 2.0

Papers: scRNA-seq assessment of the human lung, spleen, and esophagus tissue stability after cold preservation. Genome biology 2020 (PMID 31892341)
Tissue: Spleen
Condition: normal

Marker genes (2):
- TRGV2 (T cell receptor gamma variable 2): experiment (PMID 31892341)
- FCGR3A (Fc gamma receptor IIIa): experiment (PMID 31892341)
